# RPN1

Organism: Saccharomyces cerevisiae
Source: YeastEnrichr library PPI Hubs BioGRID 2018
Set type: interaction partners of the named gene

Genes (423):
PFK2, RPL16B, RPL19B, RPS9B, ARP3, RPS1B, ARF1, RNR4, APE2, RPP2B, CDC28, ARG5, RPN2, TIF3, ATG12, BNA3, CDC19, DDI1, RPT4, AHC2, GCD11, ERG2, GLY1, RPS22A, KRS1,
KRE2, RPS4B, RPS8A, RPT5, ASN1, RPS12, URA5, SAR1, GND1, PUF2, PRT1, DBP5, SEC4, PRE8, ERG10, TOM1, COR1, LEU1, EST1, HXK2, RPS25A, DLD3, VMA6, FAA1, SPC72,
HTA2, YET1, YEF3, TUB2, OYE2, RPN8, DYS1, MMS22, PRE10, MIR1, SSS1, PET9, RPS20, RPP0, ERG6, HOM3, SER1, PRE9, THR1, HEM2, PDC1, ESS1, SAC6, MEK1, BAT1,
GDH1, CDC53, SGF29, DED81, FKS1, SES1, SAM2, RPN6, URB1, SEC21, RPN12, IPP1, SPO77, IRC24, DPS1, COP1, RPS14A, TRP2, HSP82, MYO5, SND3, PGM1, HIS1, MUM2, UBC4,
NPR1, RPL15A, PRS5, LAS17, CDC12, DFM1, UFO1, RPL4A, RPS3, PFK1, ARG1, RPL1B, RPL11B, URA2, GPP1, COF1, RVB1, SEC31, YHM2, CPA2, ILS1, HSC82, ALD4, TSL1, UBP3,
EXG1, ESA1, TRP5, RPS15, SUI1, UBP6, HIS4, BUL2, GLK1, PAN5, MKK2, RPS26B, CSE4, BMH2, DHH1, ARG3, DPL1, UFD4, SCL1, NNK1, GET3, CMR1, ARC18, AAT2, TRP3,
URA1, SHM2, GCN1, SFT2, SPR3, SAM1, SSA1, FRS1, RPS5, RPL6A, GSP1, OLE1, HYP2, RPS6B, TCP1, NAS6, RPL8B, ATP2, YMC1, BUD32, RNA1, PRO3, NDE1, EHT1, DSK2,
YEN1, HRT1, RPN14, SEC26, ARO8, HTA1, RPF2, SSA2, SWD3, RPT6, VPH1, RPN5, NEW1, GAP1, RVB2, ACT1, TPS1, SEC24, CDC11, CCT6, SFB3, YDJ1, CDC5, MRH1, TDH1,
RTN1, DBP8, RPS18A, CCT8, IDI1, RPL21A, HMT1, HO, UBP8, ARX1, RPL33A, CYC7, MAE1, RHO3, NAB2, TYE7, NOB1, RPS13, RPS11B, RPN13, DPM1, TMA19, TEF4, TPD3, MET10,
SOD1, KAP123, NPL6, TKL1, RAD3, FUM1, RPL8A, YDR341C, IMD3, RPT1, TDH3, HHF2, HTS1, PGK1, ELO3, RPL12B, CCT3, MVD1, RPN1, VMA1, TDH2, GLN4, RPL7A, CCT7, RPS0B,
SEM1, PRE5, WRS1, HXT3, FAS2, APM1, GLT1, PDA1, VAS1, RPS1A, PRE6, CAM1, RPN10, ERG9, GRE3, TEF2, NSL1, ACS2, RPL30, MET17, NTH1, RPL5, RPL18B, SPT21, ARB1,
RPL27B, TSR4, HSM3, RPS27B, ERG13, HXT1, ECM29, PUP2, RPT3, MRI1, SAH1, FAA4, PST2, RPN9, ENO2, AHA1, PMA1, ALO1, MYO2, ADE5, RNR2, VMA5, CMP2, UGP1, RPN11,
YHR020W, TAL1, SUI2, ENO1, PRE3, ALA1, HHF1, ERP1, ESC1, RLP7, STE24, RPT2, MYG1, ILV5, RPL20A, RPL23A, OAC1, UBA1, POR1, FAS1, GCN5, HSP104, PRE1, HHT1, ASN2,
SPT8, ASC1, SEC18, FUR1, RPL14B, THS1, PDC5, VAM6, APT1, RPS16B, ATP1, RPL9A, GIS2, SEC27, CLU1, VMA13, GLN1, SUB2, RPA43, PGI1, ADH1, MLP2, HHT2, RPN3, PMT1,
ADE12, EFT2, DAK1, FSF1, CPA1, YIP3, ADO1, UBI4, RPL10, GPP2, SEC23, RHO1, URA7, SHB17, GPM1, UBC, OLA1, ESP1, SER3, ADE6, RPA190, GFA1, SUP35, RAD23, TPS2,
TYS1, TEF1, RPN7, TUB3, RNR1, YPT1, RLI1, RBG1, GRS1, GSP2, GPD1, GUA1, ARO1, ERG20, PIL1, YPR1, SBP1, SGF73, PAC2, RPA135, HOM2, ISW1, YCP4, YET3, ARP2,
SAC1, SPF1, YMR099C, ALD6, RPG1, NPA3, NIP1, DED1, SSK22, BMH1, TIF2, EGD2, RPS17B, RPL9B, SER33, LYS21, SCS2, PSA1, RPS2, CDC60, ADK1, SEC14, PMP1
